arginase activity
Saccharomyces cerevisiae S288C, Gene Ontology annotations

Catalysis of the reaction: L-arginine + H2O = L-ornithine + urea.

Identifier: GO:0004053
Parent terms: is a hydrolase activity, acting on carbon-nitrogen (but not peptide) bonds, in linear amidines
Aspect: molecular function
Evidence codes: IBA biological aspect of ancestor; IDA direct assay; IEA electronic annotation; IMP mutant phenotype; ISS sequence or structural similarity; RCA reviewed computational analysis

Genes annotated directly (1):
- CAR1 (arginase): enables, IMP PMID:14582193; IDA PMID:2404017; IEA; ISS; 2 more

Complexes and other annotated entities (1):
- Ornithine carbamoyltransferase arginase complex: enables, IDA PMID:12679340
